Organism: Homo sapiens
Source: GenCC gene-disease validity submissions

Genes (1):
- TWNK (twinkle mtDNA helicase): strong (autosomal dominant, Labcorp Genetics (formerly Invitae)) PMID:9153451 PMID:11431692; strong (autosomal dominant, PanelApp Australia) PMID:18593709 PMID:32234020

Disease: progressive external ophthalmoplegia with mitochondrial DNA deletions, autosomal dominant 3
Identifier: MONDO:0012241
